Organism: Mus musculus
Source: miEAA, MNDR precursor

microRNAs (5):
mmu-mir-210, mmu-mir-29a, mmu-mir-29b-1, mmu-mir-29b-2, mmu-mir-29c

microRNA set: Myocardial infarction
